Gene list: Lake Victoria marburgvirus - DRC1999 VP40 (gene: VP40)
Species: Homo sapiens
Database: Enrichr library Virus-Host PPI P-HIPSTer 2020
Set type: human proteins that interact, or are predicted to interact, with a virus or viral protein
Resource: http://phipster.org/

Genes (9):
- GRB2 (growth factor receptor bound protein 2)
- SFN (stratifin)
- SRC (SRC proto-oncogene, non-receptor tyrosine kinase)
- YWHAB (tyrosine 3-monooxygenase/tryptophan 5-monooxygenase activation protein beta)
- YWHAE (tyrosine 3-monooxygenase/tryptophan 5-monooxygenase activation protein epsilon)
- YWHAG (tyrosine 3-monooxygenase/tryptophan 5-monooxygenase activation protein gamma)
- YWHAH (tyrosine 3-monooxygenase/tryptophan 5-monooxygenase activation protein eta)
- YWHAQ (tyrosine 3-monooxygenase/tryptophan 5-monooxygenase activation protein theta)
- YWHAZ (tyrosine 3-monooxygenase/tryptophan 5-monooxygenase activation protein zeta)
